PMC4082364-supp Ddu111 Ddu111Supp table2.xls-Wilms3 WT1 SH-SI-48h complete-Table S2 shWT1 Wilms3 Top 100 Genes Up
Homo sapiens, Enrichr library Rummagene signatures

Study: PMC4082364
Set type: gene sets mined from supplementary tables of open-access papers
Resource: https://rummagene.com/

Labelled up (84):
- ABCA1 (ATP binding cassette subfamily A member 1)
- AGO4 (argonaute RISC component 4)
- AKT3 (AKT serine/threonine kinase 3)
- ATF6 (activating transcription factor 6)
- ATPAF1 (ATP synthase mitochondrial F1 complex assembly factor 1)
- ATXN7L3B (ataxin 7 like 3B)
- B3GALT4 (beta-1,3-galactosyltransferase 4)
- BCL2L11 (BCL2 like 11)
- C2CD2 (C2 calcium dependent domain containing 2)
- CAB39L (calcium binding protein 39 like)
- CACUL1 (CDK2 associated cullin domain 1)
- CDC37L1 (cell division cycle 37 like 1, HSP90 cochaperone)
- CDK6 (cyclin dependent kinase 6)
- CEMIP2 (cell migration inducing hyaluronidase 2)
- COLGALT1 (collagen beta(1-O)galactosyltransferase 1)
- CYP1B1 (cytochrome P450 family 1 subfamily B member 1)
- DCBLD1 (discoidin, CUB and LCCL domain containing 1)
- DDHD1 (DDHD domain containing 1)
- DENND1B (DENN domain containing 1B)
- ELOVL6 (ELOVL fatty acid elongase 6)
- ELP2 (elongator acetyltransferase complex subunit 2)
- EPB41L4B (erythrocyte membrane protein band 4.1 like 4B)
- ETV1 (ETS variant transcription factor 1)
- EXOC2 (exocyst complex component 2)
- FAM167A (family with sequence similarity 167 member A)
- FAM217B (family with sequence similarity 217 member B)
- FBXO32 (F-box protein 32)
- FNIP2 (folliculin interacting protein 2)
- FOS (Fos proto-oncogene, AP-1 transcription factor subunit)
- FOXQ1 (forkhead box Q1)
- FRAT2 (FRAT regulator of Wnt signaling pathway 2)
- GXYLT1 (glucoside xylosyltransferase 1)
- HMGA2 (high mobility group AT-hook 2)
- HS3ST3B1 (heparan sulfate-glucosamine 3-sulfotransferase 3B1)
- IGFBP3 (insulin like growth factor binding protein 3)
- INPP5A (inositol polyphosphate-5-phosphatase A)
- ITGB8 (integrin subunit beta 8)
- KCNJ2 (potassium inwardly rectifying channel subfamily J member 2)
- KHNYN (KH and NYN domain containing)
- KIF26B (kinesin family member 26B)
- KIT (KIT proto-oncogene, receptor tyrosine kinase)
- KLHL24 (kelch like family member 24)
- LBH (LBH regulator of Wnt signaling pathway)
- LCOR (ligand dependent nuclear receptor corepressor)
- LPAR6 (lysophosphatidic acid receptor 6)
- LPCAT2 (lysophosphatidylcholine acyltransferase 2)
- MAF (MAF bZIP transcription factor)
- METTL9 (methyltransferase 9, His-X-His N1(pi)-histidine)
- MGAT4B (alpha-1,3-mannosyl-glycoprotein 4-beta-N-acetylglucosaminyltransferase B)
- MMP16 (matrix metallopeptidase 16)
- MPRIP (myosin phosphatase Rho interacting protein)
- NPEPPS (aminopeptidase puromycin sensitive)
- NPTX1 (neuronal pentraxin 1)
- PGM3 (phosphoglucomutase 3)
- PID1 (phosphotyrosine interaction domain containing 1)
- PIN4 (peptidylprolyl cis/trans isomerase, NIMA-interacting 4)
- PLA2G4A (phospholipase A2 group IVA)
- POGLUT2 (protein O-glucosyltransferase 2)
- PSD3 (pleckstrin and Sec7 domain containing 3)
- PTGS2 (prostaglandin-endoperoxide synthase 2)
- RALGAPA2 (Ral GTPase activating protein catalytic subunit alpha 2)
- RASA3 (RAS p21 protein activator 3)
- RASSF2 (Ras association domain family member 2)
- RMND5A (required for meiotic nuclear division 5 homolog A)
- SAR1B (secretion associated Ras related GTPase 1B)
- SEMA3D (semaphorin 3D)
- SGPL1 (sphingosine-1-phosphate lyase 1)
- SLC2A14 (solute carrier family 2 member 14)
- SLC2A3 (solute carrier family 2 member 3)
- SLC6A6 (solute carrier family 6 member 6)
- SPATA6 (spermatogenesis associated 6)
- SPRING1 (SREBF pathway regulator in golgi 1)
- TAX1BP3 (Tax1 binding protein 3)
- TFPI2 (tissue factor pathway inhibitor 2)
- TMED5 (transmembrane p24 trafficking protein 5)
- TMEM132B (transmembrane protein 132B)
- TMEM231 (transmembrane protein 231)
- TNIK (TRAF2 and NCK interacting kinase)
- TRIP12 (thyroid hormone receptor interactor 12)
- TXNIP (thioredoxin interacting protein)
- VGLL4 (vestigial like family member 4)
- VPS53 (VPS53 subunit of GARP complex)
- WDR37 (WD repeat domain 37)
- YOD1 (YOD1 deubiquitinase)
